Organism: Homo sapiens
Source: Rat Genome Database Pathway Ontology annotations
Evidence codes: TAS traceable author statement

Genes annotated directly (35):
- NCBP1 (nuclear cap binding protein subunit 1): TAS PMID:24354960
- CDC73 (cell division cycle 73): TAS PMID:20060942
- CTR9 (CTR9 component of Paf1/RNA polymerase II complex): TAS PMID:20060942
- GTF2F1 (general transcription factor IIF subunit 1): TAS PMID:24050178
- PAF1 (PAF1 component of Paf1/RNA polymerase II complex): TAS PMID:20060942
- GTF2F2 (general transcription factor IIF subunit 2): TAS PMID:24050178
- CCNK (cyclin K): TAS PMID:24050178
- TCEA2: TAS PMID:24050178
- SKIC8 (SKI8 subunit of superkiller complex): TAS PMID:20060942
- ELL: TAS PMID:22895430
- SSRP1 (structure specific recognition protein 1): TAS PMID:24050178
- AFF1: TAS PMID:22895430
- EAF1 (ELL associated factor 1): TAS PMID:22895430
- SUPT5H (SPT5 homolog, DSIF elongation factor subunit): TAS PMID:24050178
- ELL2: TAS PMID:22895430
- NCBP2 (nuclear cap binding protein subunit 2): TAS PMID:24354960
- NELFB (negative elongation factor complex member B): TAS PMID:24050178
- MLLT3 (MLLT3 super elongation complex subunit): TAS PMID:22895430
- EAF2 (ELL associated factor 2): TAS PMID:22895430
- TCEA1: TAS PMID:24050178
- NELFA (negative elongation factor complex member A): TAS PMID:24050178
- CCNT2 (cyclin T2): TAS PMID:24050178
- ELL3: TAS PMID:22895430
- TCEA3: TAS PMID:24050178
- SUPT16H (SPT16 homolog, facilitates chromatin remodeling subunit): TAS PMID:24050178
- MLLT1 (MLLT1 super elongation complex subunit): TAS PMID:22895430
- CDK9 (cyclin dependent kinase 9): TAS PMID:24050178
- RTF1 (RTF1 homolog, Paf1/RNA polymerase II complex component): TAS PMID:20060942
- LEO1 (LEO1 component of Paf1/RNA polymerase II complex): TAS PMID:20060942
- SUPT4H1 (SPT4 homolog, DSIF elongation factor subunit): TAS PMID:24050178
- NELFE (negative elongation factor complex member E): TAS PMID:24050178
- RNGTT (RNA guanylyltransferase and 5'-phosphatase): TAS PMID:24354960
- NELFCD (negative elongation factor complex member C/D): TAS PMID:24050178
- CCNT1 (cyclin T1): TAS PMID:24050178
- AFF4: TAS PMID:22895430

Pathway: RNA polymerase II transcription elongation pathway
RNA polymerase II transcription elongation commences when the nascent transcript reaches about 25 residues. Some general transcription factors are released and the RNA polymerase II carries out elongation of the pre-mRNA transcript and proofreading. Various regulators control early elongation, proximal promoter pausing and full elongation proceedings. Nascent mRNA processing, splicing and alternative splicing are co-occurring.
Identifier: PW:0001331
Parent terms: part of RNA polymerase II transcription pathway
